# stem cell differentiation

Organism: Bos taurus
Source: Gene Ontology annotations
Aspect: biological process
Evidence codes: IBA biological aspect of ancestor; IEA electronic annotation; ISS sequence or structural similarity

The process in which a relatively unspecialized cell acquires specialized features of a stem cell. A stem cell is a cell that retains the ability to divide and proliferate throughout life to provide progenitor cells that can differentiate into specialized cells.

Genes annotated directly (2):
- OSR1 (odd-skipped related transcription factor 1): involved in, ISS; IEA
- NELFB (negative elongation factor complex member B): involved in, IBA; IEA

Genes annotated directly: involved in, IEA (12):
- BMP4 (bone morphogenetic protein 4)
- DNMT3L (DNA methyltransferase 3 like)
- EPCAM (epithelial cell adhesion molecule)
- EPOP (elongin BC and polycomb repressive complex 2 associated protein)
- ESR1 (estrogen receptor 1)
- METTL5 (methyltransferase 5, N6-adenosine)
- PUM1 (pumilio RNA binding family member 1)
- SETD2 (SET domain containing 2, histone lysine methyltransferase)
- SMAD1 (SMAD family member 1)
- SMAD5 (SMAD family member 5)
- SOX21 (SRY-box transcription factor 21)
- ZNF281 (zinc finger protein 281)

Genes annotated directly: involved in, ISS (5):
- ELL3 (elongation factor for RNA polymerase II 3)
- GPM6A (glycoprotein M6A)
- KIT (KIT proto-oncogene, receptor tyrosine kinase)
- PSMD11 (proteasome 26S subunit, non-ATPase 11)
- SETD6 (SET domain containing 6, protein lysine methyltransferase)

Further genes annotated to more specific terms (43):
- A0AAF6ZDH4
- ACVR1 (activin A receptor type 1)
- BATF (basic leucine zipper ATF-like transcription factor)
- CDH2 (cadherin 2)
- ECE2 (endothelin converting enzyme 2)
- EDN1 (endothelin 1)
- EDNRA (endothelin receptor type A)
- FGF2 (fibroblast growth factor 2)
- FN1 (fibronectin 1)
- FRZB (frizzled related protein)
- GREM1 (gremlin 1, DAN family BMP antagonist)
- HAND2 (heart and neural crest derivatives expressed 2)
- HOXB4 (homeobox B4)
- HTR2B (5-hydroxytryptamine receptor 2B)
- JAG1 (jagged canonical Notch ligand 1)
- KBTBD8 (kelch repeat and BTB domain containing 8)
- KLHL12 (kelch like family member 12)
- LRP6 (LDL receptor related protein 6)
- MEF2C (myocyte enhancer factor 2C)
- MLLT3 (MLLT3 super elongation complex subunit)
- MSI2 (musashi RNA binding protein 2)
- MYOCD (myocardin)
- NOLC1 (nucleolar and coiled-body phosphoprotein 1)
- NOTCH1 (notch receptor 1)
- NRP1 (neuropilin 1)
- NRP2 (neuropilin 2)
- OTUD5 (OTU deubiquitinase 5)
- PEF1 (penta-EF-hand domain containing 1)
- PHACTR4 (phosphatase and actin regulator 4)
- PHOX2B (paired like homeobox 2B)
- PTPRC (protein tyrosine phosphatase receptor type C)
- SEMA3A (semaphorin 3A)
- SEMA3C (semaphorin 3C)
- SHH (sonic hedgehog signaling molecule)
- SIX1 (SIX homeobox 1)
- SNAI2 (snail family transcriptional repressor 2)
- SOX10 (SRY-box transcription factor 10)
- SOX8 (SRY-box transcription factor 8)
- SRF (serum response factor)
- TBX2 (T-box transcription factor 2)
- TCOF1 (treacle ribosome biogenesis factor 1)
- TGFB2 (transforming growth factor beta 2)
- UFL1 (UFM1 specific ligase 1)

Identifier: GO:0048863
Parent terms: is a cell differentiation
Child terms with annotated genes: cardioblast differentiation (7); neural crest cell differentiation (27); stem cell development (26); stem cell fate commitment (2); hematopoietic stem cell differentiation (5)
